GO term: positive regulation of cell proliferation in bone marrow
Species: Mus musculus
Database: Gene Ontology annotations
Description: A process that activates or increases the frequency, rate or extent of cell proliferation in the bone marrow.
Identifier: GO:0071864
Synonyms: positive regulation of bone marrow cell proliferation; up regulation of cell proliferation in bone marrow; up-regulation of cell proliferation in bone marrow; upregulation of cell proliferation in bone marrow
Parent terms: is a positive regulation of cell population proliferation; is a regulation of cell proliferation in bone marrow
Regulates: positively regulates cell proliferation in bone marrow
Child terms with annotated genes: fibroblast growth factor receptor signaling pathway involved in positive regulation of cell proliferation in bone marrow (1)
Aspect: biological process
Evidence codes: IGI genetic interaction; IMP mutant phenotype; ISO sequence orthology

Genes annotated directly (9):
- Fgfr3 (fibroblast growth factor receptor 3): acts upstream of or within, IMP PMID:20053668
- Flt3l (FMS-like tyrosine kinase 3 ligand): acts upstream of or within, IGI with Il6 PMID:21048959; IGI with Pth PMID:21048959
- Hmga2 (high mobility group AT-hook 2): involved in, IMP PMID:23072816
- Il6 (interleukin 6): acts upstream of or within, IGI with Flt3l PMID:21048959; IGI with Pth PMID:21048959
- Lef1 (lymphoid enhancer binding factor 1): involved in, ISO
- Mef2c (myocyte enhancer factor 2C): acts upstream of or within, IGI with Mir223 (positively regulates cell proliferation in bone marrow) PMID:18278031
- Mir223 (microRNA 223): acts upstream of or within, IMP (positively regulates cell proliferation in bone marrow) PMID:18278031
- Pth (parathyroid hormone): acts upstream of or within, IGI with Flt3l PMID:21048959; IGI with Il6 PMID:21048959
- Shc1 (src homology 2 domain-containing transforming protein C1): involved in, ISO

Further genes annotated to more specific terms (1):
Fgfr2
